Organism: Homo sapiens
Source: Harmonizome dataset HMDB Metabolites of Enzymes
Set type: metabolite
Association: protein-metabolite associations by manual literature curation
Measurement: association by literature curation

Genes (34):
PNLIPRP2 DGAT1 LPL LIPE APOA4 SLC27A1 MOGAT1 APOC3 MTTP CETP CPT2 PNLIPRP1 LIPF PNPLA4 CPT1A APOE MGLL LIPA DGAT2 CD36 APOB LIPC APOA5 PNLIP APOA1
MOGAT3 P4HB CES1 MOGAT2 LIPG CPT1B PNPLA3 PLB1 CEL

Set: TG(24:0/22:0/20:3n6)
Link: http://www.hmdb.ca/metabolites/HMDB47137
